Relations of Homo sapiens SYN1 in curated interaction databases, through Pathway Commons

SYN1 interacts with ACTB (HPRD) [PMID 9463375]; AMPH (BioGRID/HPRD) [PMID 10899172]; ANTXR1 (IntAct/BioGRID) [PMID 26496610]; ARMC1 (IntAct/BioGRID) [PMID 26186194, 28514442, 33961781]; ATG4A (IntAct/BioGRID) [PMID 26496610]; BIN1 (BioGRID/HPRD) [PMID 10899172]; BLM (BioGRID) [PMID 15829507]; CAMK1 (HPRD) [PMID 10571231]; CAMK2G (HPRD) [PMID 3118371]; CDK5 (HPRD) [PMID 8702879]; CRK (BioGRID/HPRD) [PMID 10899172]; CYFIP1 (HPRD) [PMID 9463375]; DDX5 (BioGRID) [PMID 22939629]; DGCR8 (IntAct/BioGRID) [PMID 26496610]; DGUOK (IntAct/BioGRID) [PMID 26186194, 28514442, 33961781]; DNAAF2 (IntAct/BioGRID) [PMID 26186194, 28514442, 33961781]; DNM1 (HPRD) [PMID 9463375]; DUSP2 (BioGRID) [PMID 33961781]; EGFR (IntAct) [PMID 20029029, 31980649]; ERG (BioGRID) [PMID 24591637]; ERGIC1 (IntAct/BioGRID) [PMID 26496610]; ERI1 (IntAct/BioGRID) [PMID 26496610]; GPM6A (BioGRID) [PMID 33961781]; GRB2 (BioGRID/HPRD) [PMID 8022809, 8552632, 10899172]; GTF3C2 (IntAct/BioGRID) [PMID 26496610].
SYN1 interacts with HAX1 (IntAct/BioGRID) [PMID 26186194, 28514442, 33961781]; HSPA8 (HPRD) [PMID 9463375]; ITSN2 (BioGRID) [PMID 22558309]; KAT5 (IntAct/BioGRID/HPRD) [PMID 16169070]; LUC7L3 (IntAct/BioGRID) [PMID 26496610]; MAPK3 (HPRD) [PMID 10725920]; MAPT (IntAct) [PMID 26402096, 35063084]; NCF1 (BioGRID/HPRD) [PMID 10899172]; NCKAP1 (HPRD) [PMID 9463375]; NOS1 (BioGRID) [PMID 11867766]; NOS1AP (BioGRID/HPRD) [PMID 11867766]; NUFIP1 (IntAct/BioGRID) [PMID 26186194, 28514442, 33961781]; PAK1 (HPRD) [PMID 12237306]; PAK2 (HPRD) [PMID 10571231]; PAK3 (HPRD) [PMID 12237306]; PFN2 (HPRD) [PMID 9463375]; PIK3R1 (BioGRID/HPRD) [PMID 10899172]; PLCG1 (HPRD) [PMID 10899172]; PRKACA (HPRD) [PMID 10571231]; PRKN (BioGRID) [PMID 11431533]; PRNP (IntAct) [PMID 28671123]; PSMD2 (IntAct/BioGRID) [PMID 26496610]; RASA1 (HPRD) [PMID 10899172]; RB1CC1 (IntAct/BioGRID) [PMID 25640309]; ROCK2 (HPRD) [PMID 9463375].
SYN1 interacts with S100A1 (HPRD) [PMID 15147519]; SAP130 (IntAct/BioGRID) [PMID 26496610]; SNAP25 (IntAct) [PMID 30610939]; SNCA (IntAct/BioGRID) [PMID 17893145, 22163275, 36634849]; SPTAN1 (HPRD) [PMID 1905928]; SRC (BioGRID/HPRD) [PMID 10899172]; SRRT (BioGRID) [PMID 22939629]; SYN2 (BioGRID/HPRD) [PMID 9463375, 10358015]; SYN3 (HPRD) [PMID 10358015]; VIM (IntAct/BioGRID/HPRD) [PMID 16169070]; VPS54 (IntAct/BioGRID) [PMID 26496610]; YWHAE (BioGRID) [PMID 35271311]; YWHAZ (BioGRID) [PMID 35271311].
SYN1 is in a complex with ACTB (CORUM) [PMID 9463375]; CYFIP1 (CORUM) [PMID 9463375]; DNM1 (CORUM) [PMID 9463375]; HSPA8 (CORUM) [PMID 9463375]; NCKAP1 (CORUM) [PMID 9463375]; PFN2 (CORUM) [PMID 9463375]; PPP2CA (CORUM) [PMID 25522393]; ROCK2 (CORUM) [PMID 9463375]; SYN2 (CORUM) [PMID 9463375].